microRNA set: negative regulation of feeding behavior (GO:2000252)
Species: Rattus norvegicus
Database: miEAA, GO Annotations indirect mature

microRNAs (1):
rno-miR-9a-5p
